Phenotype: abnormal development of neural plate
Species: Xenopus laevis
Database: Xenbase phenotype annotations
Description: An abnormal development of the neural plate.
Identifier: XPO:0131812

Genes whose perturbation gives this phenotype (4):
- ctdspl.L (CTD small phosphatase like L homeolog): morpholino injection PMID:26013826
- ctdspl.S (CTD small phosphatase like S homeolog): morpholino injection PMID:26013826
- pkdcc.L (protein kinase domain containing, cytoplasmic, gene 1 L homeolog): morpholino injection PMID:27209239
- pkdcc.S (protein kinase domain containing, cytoplasmic, gene 1 S homeolog): morpholino injection PMID:27209239
